White wine intake 100670
Homo sapiens, Enrichr library UK Biobank GWAS v1

Set type: genes mapped to variants associated with a trait
Resource: https://www.ukbiobank.ac.uk/tag/gwas/

Genes (10):
ARAP2, ARRDC5, CTNNA2, FSTL5, HS6ST2, ITM2B, IVNS1ABP, PLEKHA7, RAB23, SLC39A10
